intramolecular phosphotransferase activity
Dictyostelium discoideum, Gene Ontology annotations

Catalysis of the transfer of a phosphate group from one position to another within a single molecule.

Identifier: GO:0016868
Synonyms: intramolecular transferase activity, phosphotransferases; phosphomutase activity; phosphotransferase activity, with regeneration of donors, apparently catalyzing intramolecular transfers
Parent terms: is a intramolecular transferase activity
Child terms with annotated genes: bisphosphoglycerate mutase activity (1); phosphoglucomutase activity (2); phosphomannomutase activity (3); phosphoglycerate mutase activity (3); phosphoglucosamine mutase activity (1); phosphopentomutase activity (1)
Aspect: molecular function
Evidence codes: IEA electronic annotation

Genes annotated directly: enables, IEA (5):
DDB_G0280831, DDB_G0281789, gpmA, pgmA, pgmB

Further genes annotated to more specific terms (3):
- DDB_G0277763 (hypothetical protein)
- pmmA (hypothetical protein)
- pmmB (phosphomannomutase B)
